thrombosis
Homo sapiens, Harmonizome dataset GAD Gene-Disease Associations

formation within a tissue or the vascular lumen of a thrombus, an aggregation of coagulated blood containing platelets, fibrin, and entrapped cellular elements (Mammalian Phenotype Ontology, MP_0005048)

Set type: disease
Association: gene-disease associations curated from genetic association studies
Measurement: genetic association by data aggregation from genome-wide association and other genetic association studies

Genes (35):
APOB ITGB3 SERPINC1 GP1BA F2 FGB MTHFR MTR APOE FGA VCAM1 SELE EPHX1 ABCB1 VKORC1 VWF F13A1 ITGA2 SERPINE1 PLAT PROCR JAK2 CYP2C9 ICAM1 CD14
TGFB1 ACE ORM1 F5 GGCX TFPI PROC ABO NOS3 ITGA2B
